Organism: Homo sapiens
Source: ChEA3, ENCODE ChIP-seq library
Content: genes bound by the factor in one ENCODE ChIP-seq experiment

Putative targets (803):
AARS1, ABCA11P, ABCB8, ABCC5, ABCG4, ABHD17B, ABHD2, ABHD8, ACAP2, ACOT8, ACSM3, ACTR1A, ADNP2, AGPAT1, AK2, AKAP8L, AKR1C4, AKT1S1, AKTIP, ALG10B, ALG11, ALKBH6, ALKBH7, ANKHD1, ANKHD1-EIF4EBP3,
ANKRD11, ANKRD16, ANKRD39, ANKRD54, ANKZF1, ANP32E, AP2A1, AP3D1, APOC2, APOE, ARFGEF2, ARFIP2, ARFRP1, ARHGEF28, ARID4A, ARL16, ARMC1, ARRDC4, ARVCF, ASAH1, ASF1B, ASPA, ASRGL1, ASTN1, ATF6B,
ATF7, ATG9A, ATMIN, ATP13A1, ATP5F1B, ATP5IF1, ATP5MC1, ATP5MK, ATP5PD, ATP6AP2, ATP6V1F, ATP7B, AVPI1, B3GNT9, B4GALT7, BABAM1, BATF2, BBS12, BCAS3, BDNF-AS, BHLHE40, BICDL3P, BLOC1S3, BMAL2, BORCS8,
BORCS8-MEF2B, BPGM, BPIFB2, BPIFB6, BTD, BTF3L4, BUB1B, BUB3, BZW1, C1S, C2CD3, C4BPB, CA2, CA5A, CAMTA1, CANX, CASD1, CASP8AP2, CBLB, CBX5, CCDC159, CCDC59, CCDC61, CCL15, CCT7,
CDC23, CDCA3, CDK2AP2, CDK5RAP3, CDKN3, CDR2, CENPA, CENPO, CENPQ, CEP131, CEP44, CEP68, CETN3, CETN4P, CHD2, CHD4, CHN1, CIAO2A, CKAP2L, CKS1B, CMIP, CNOT3, CNPY3, COMMD9, COPA,
COPE, COPZ1, COQ8A, CREB3L2, CREB3L4, CROT, CRY2, CRYZL1, CYB5A, CYB5R5, CYP1A1, CYP2G1P, CYTH1, CYTH2, DAPK3, DCAF11, DCAF15, DCAF4, DCAF7, DCTN4, DCTN6, DCTPP1, DCUN1D4, DCUN1D5, DDOST,
DDX24, DDX39A, DDX49, DEXI, DHX38, DIAPH3, DLGAP5, DLL1, DNAJB4, DNAJB5, DNAL4, DNM2, DOLPP1, DPH2, DRC10, DRC3, DROSHA, DUSP10, DUSP22, DUSP6, DYNC1I2, EDC3, EDC4, EDEM2, EDEM3,
EGLN1, EGLN3, EIF2AK3, EIF4A1, EIF6, ELMO2, ELOC, EMC9, ENSA, EPM2AIP1, ERGIC3, ERI3, EVI5L, F2, FAM117A, FAM161A, FAM184A, FAM193B, FANCB, FANK1, FASTKD5, FBH1, FBLN7, FBXO24, FBXO38,
FBXO7, FBXO8, FCHO2, FGL1, FH, FHIP1A, FIZ1, FKBP7, FKBPL, FLAD1, FNBP4, FRMD5, FRYL, FRZB, FTL, FUBP1, G3BP1, GABPB1, GABPB1-IT1, GAREM1, GATAD2A, GATAD2B, GATB, GBF1, GDF9,
GET3, GLCCI1, GLO1, GLRX5, GNA12, GNG2, GOLGB1, GOLPH3L, GOSR1, GPALPP1, GPAM, GPC6, GPR108, GPR137C, GRK6, GSDMD, GTF3C5, GTPBP1, GTPBP3, GXYLT2, GYS1, H2AZ2, H3-3B, H4C3, HACL1,
HAPLN2, HBP1, HDAC4, HECTD3, HGS, HIBADH, HINFP, HINT2, HK2, HMBS, HMGCS1, HMGCS2, HMGXB4, HMMR, HNRNPA1, HNRNPA1P10, HNRNPC, HNRNPL, HNRNPUL1, HOMEZ, HOOK1, HPS3, HS3ST5, HSP90B1, HSPA5,
HSPB6, HYCC1, HYKK, ID1, IDH1, IFI27L1, IFIH1, IFT22, IFT27, IGF2, IGF2R, IGSF22, INCENP, INO80B, INO80B-WBP1, INPP1, INTS4, IP6K1, IPO4, IQCN, IRAG1-AS1, ISOC2, ITFG2, ITSN1, JPT1,
JPT2, JUP, KAT6B, KAT7, KATNB1, KCNAB2, KCND3, KCNJ13, KCTD2, KDM4B, KDM7A, KDM8, KHSRP, KIAA0232, KIF21A, KIF24, KLF6, KLHDC10, KMT5A, KMT5C, KPNB1, LAPTM4A, LASP1, LCA5, LENG1,
LIN37, LIN7C, LINC00273, LMAN2, LMBR1L, LMBRD2, LPA, LPIN2, LRCH4, LRRC45, LRRC49, LUZP1, MACO1, MAF1, MAGI3, MAN1A1, MAN1B1, MANF, MAP3K11, MAP3K13, MAP3K14, MAP3K3, MAP3K4, MATCAP1, MCCD1,
MCM3, MDC1, MEAK7, MED19, MED24, MED29, METTL13, METTL22, MIIP, MIR1227, MIR1243, MIR3064, MIR3175, MIR3193, MIR3652, MIR4258, MIR4273, MIR4479, MIR4498, MIR4647, MIR4734, MIR638, MIR658, MLH1, MLLT1,
MLLT10P1, MMAB, MMP11, MMUT, MOCS2, MON1B, MORC2, MORF4L2, MOSPD2, MOSPD3, MPV17L2, MRM1, MRPL18, MRPL37, MRPL4, MRPL51, MRPS12, MRPS23, MRTFA, MSANTD4, MSMO1, MTFR2, MTHFS, MTMR12, MTMR4,
MTOR, MVD, MVK, MXD1, MXD4, MYH10, MYH9, MYL12B, NAA15, NAA60, NACC1, NAIF1, NAPG, NBPF1, NBR1, NCAPD2, NCSTN, NDUFA11, NDUFC1, NDUFS8, NEAT1, NEMP1, NEU1, NF2, NFATC2IP,
NFE2L1, NFE2L2, NFIA, NGDN, NLK, NME9, NPHP4, NR1D1, NR1D2, NSMCE1, NUBP2, NUDCD2, NUDT2, NUDT21, NUFIP1, NUMB, NUP88, NXT1, ODAD4, OGDH, OGFOD1, OPA3, ORMDL2, OS9, OSBP,
OSBPL2, OTUB2, P4HB, PABPN1, PACSIN2, PAF1, PAIP2B, PANK2, PBXIP1, PC, PCED1A, PCF11, PCGF5, PCK1, PCMTD1, PCMTD2, PCNA-AS1, PCNX3, PCYOX1L, PDCD11, PDE3B, PDIA6, PDRG1, PDS5A, PDXP,
PEF1, PEX13, PFKFB1, PGS1, PHTF2, PI4KA, PIK3C3, PIK3R1, PIM1, PIN1, PJA2, PLAGL2, PLEKHJ1, PMS2P3, PNPO, PODNL1, POFUT1, POLG2, POLM, POLR2K, PPM1B, PPME1, PPP1R21, PPP1R3F, PPP2R1A,
PPP6R3, PPRC1, PRADC1, PRDM10, PRDM10-DT, PRKACA, PRKCD, PRMT1, PROCR, PRPF31, PRR11, PSMA1, PSMA3-AS1, PSMA5, PSMB1, PSMB3, PSMC4, PTBP1, PTK2B, PTRH2, PTRHD1, PUS10, PWWP2A, PYGM, QPCTL,
R3HDM1, RAB11B, RAB3A, RAB3GAP1, RAB40B, RAB40C, RAB4B, RAB4B-EGLN2, RAB5B, RAB8A, RABAC1, RAD54L, RALB, RAP2B, RASAL2, RBM15, RBM27, RBM4, RBM42, RDH16, RDX, RFWD3, RFX1, RFXANK, RIN1,
RNF141, RNF5P1, ROCK1P1, RPAIN, RPIA, RPL18A, RPL36, RPLP2, RPRD1B, RPS27, RRP15, RTN4, RUMY1, RUMY2, RUMY4, RUVBL2, SARNP, SARS2, SAXO6, SBDSP1, SCAND2P, SCARB1, SCARNA13, SCGB1C1, SDF2L1,
SEC14L2, SERBP1, SETD5, SF3A2, SFPQ, SH2D4A, SHARPIN, SHC1, SIGLEC1, SIVA1, SKA2, SKP2, SLA2, SLC11A2, SLC20A1, SLC22A11, SLC22A7, SLC25A25, SLC25A28, SLC25A42, SLC2A8, SLC35B1, SLC35B2, SLC35H1, SLC39A1,
SLC9A8, SMARCD2, SMG8, SNAP29, SNHG10, SNHG11, SNIP1, SNORA48, SNORA60, SNORA70, SNORA71E, SNORD12, SNORD12B, SNORD12C, SNORD1A, SNORD1B, SNORD59A, SNORD60, SNRNP40, SNRPA, SNRPD2, SNTB1, SNX1, SNX18, SP1,
SP2, SP3, SP4, SPAG7, SPC24, SPOP, SPSB3, SPTLC2, SPTLC3, SRRM3, SS18L2, SSTR2, STARD7, STAT2, STIM2, STIP1, STK11, STK40, STRN, STT3A, STX5, SUFU, SUOX, SWSAP1, SYDE2,
SYVN1, TADA1, TBC1D10B, TBC1D17, TBC1D5, TBCE, TBP, TBX3, TCERG1, TCF3, TCP1, TDRKH, TESK2, TFG, TFPT, THAP10, TIMM10B, TMC7, TMEM160, TMEM167A, TMEM184C, TMEM205, TMEM38A, TMEM53, TMEM60,
TMPO, TMX2, TMX2-CTNND1, TNFRSF10B, TNFRSF1A, TNFSF4, TNP2, TNRC18, TNRC6B, TOM1, TOM1L2, TOMM40, TOP2A, TP53TG1, TPCN1, TPRG1L, TPRN, TPX2, TRAF2, TRAF7, TRAFD1, TRAPPC12, TRAPPC6A, TRIM35, TRIM4,
TRIM45, TRIP10, TRMT1, TSPAN31, TTBK1, TTBK2, TTI1, TTI2, TTLL5, TUBB4B, TUG1, TXNDC12, TXNDC16, TXNL4B, TYW1B, UBB, UBE2C, UBOX5, UBP1, UQCRQ, UROD, USF3, USO1, USP1, USP32,
USP42, USP5, UVRAG, VANGL1, VBP1, VCP, VMAC, VMP1, VPS16, VSNL1, WBP1, WBP11, WBP2, WHAMM, XAB2, XPO1, XRCC2, XRCC3, XRCC4, YBX1, YIF1A, YJU2, YTHDF1, ZBTB20, ZBTB3,
ZBTB5, ZCCHC17, ZFAS1, ZFYVE21, ZGPAT, ZMAT2, ZMYM2, ZMYM5, ZMYND8, ZNF101, ZNF138, ZNF143, ZNF17, ZNF20, ZNF202, ZNF211, ZNF346, ZNF384, ZNF398, ZNF425, ZNF430, ZNF44, ZNF443, ZNF493, ZNF519,
ZNF524, ZNF548, ZNF555, ZNF556, ZNF564, ZNF574, ZNF595, ZNF597, ZNF626, ZNF682, ZNF687, ZNF691, ZNF714, ZNF718, ZNF724, ZNF77, ZNF776, ZNF799, ZNF823, ZNF883, ZNF91, ZNFX1, ZRANB3, ZSCAN20, ZSWIM1,
ZSWIM3, ZSWIM4, ZYG11B

Experiment (factor, cell type, genome): CEBPZ HEPG2 HG19
